Disease: neurodevelopmental disorder with progressive spasticity and brain abnormalities
Species: Xenopus laevis
Database: Alliance of Genome Resources disease annotations
Description: An autosomal recessive intellectual developmental disorder characterized by global developmental delay with moderate to severely impaired intellectual development, poor or absent speech, hypotonia, and delayed walking or inability to walk that has material basis in homozygous or compound heterozygous mutation in the EEFSEC gene on chromosome 3q21.
Identifier: DOID:0070816
Synonyms: NEDPSB
Parent terms: is a autosomal recessive intellectual developmental disorder; is a Nervous System Malformations; is a Muscle Spasticity
Evidence codes: IEA electronic annotation

Associated genes (1):
- eefsec.S (eukaryotic elongation factor, selenocysteine-tRNA-specific S homeolog): implicated via orthology, IEA based on EEFSEC (Hsa)
